parkin
Homo sapiens, Harmonizome dataset GeneRIF Biological Term Annotations

Set type: biological term
Association: gene-biological term associations from literature-supported statements describing functions of genes
Measurement: association by literature curation

Genes (87):
ABCB1 ABL1 APP ARIH1 ARRB2 ATF4 ATXN3 BAG5 BCL2 BECN1 C1QBP CASP1 CASP8 CCL2 CCNE1 CDK5 CDK6 CHPF CSNK1A1 CUL9 DNM1L EPS15 ESRRA ESRRB ESRRG
FBXO7 FUBP1 GBA1 GPR37 HDAC6 HK1 HK2 HSPA9 HTRA2 IL6 JUN KIF11 KRT18 KRT8 LIMK1 LRRK2 MAOA MAOB MAPK8 MAPT MDM2 MFN1 MFN2 PACRG PARK7
PARL PDCD2 PINK1 PLCG1 PPARGC1A PRKN PSMA4 PSMB4 PSMD4 RBCK1 RHOT1 RHOT2 RLS4 RPSA SLC25A11 SLC6A3 SNCA SNCAIP SQSTM1 SYT11 TARDBP TP53 TRAF2 TRAF6 TRAP1
TUBA1B UBE2L3 USP30 USP8 UTRN VCP VDAC1 VDAC2 VDAC3 XBP1 XIAP ZNF746
